Organism: Gallus gallus
Source: Gene Ontology annotations
Aspect: molecular function
Evidence codes: IEA electronic annotation

Genes annotated directly (3):
- DNAJA1 (DnaJ heat shock protein family (Hsp40) member A1): enables, IEA
- PINK1 (PTEN induced putative kinase 1): enables, IEA
- HSPA8 (heat shock protein family A (Hsp70) member 8): enables, IEA

GO term: C3HC4-type RING finger domain binding
Binding to a C3HC4-type zinc finger domain of a protein. The C3HC4-type zinc finger is a variant of RING finger, is a cysteine-rich domain of 40 to 60 residues that coordinates two zinc ions, and has the consensus sequence: C-X2-C-X(9-39)-C-X(1-3)-H-X(2-3)-C-X2-C-X(4-48)-C-X2-C, where X is any amino acid. Many proteins containing a C3HC4-type RING finger play a key role in the ubiquitination pathway.
Identifier: GO:0055131
Parent terms: is a protein domain specific binding
